GO term: negative regulation of L-leucine import across plasma membrane
Species: Homo sapiens
Database: Gene Ontology annotations
Description: Any process that stops, prevents or reduces the frequency, rate or extent of L-leucine import across plasma membrane.
Identifier: GO:1905533
Synonyms: down regulation of L-leucine import into cell; down-regulation of L-leucine import into cell; downregulation of L-leucine import into cell; negative regulation of L-leucine import into cell
Parent terms: is a negative regulation of organic acid transport; is a negative regulation of transmembrane transport; is a negative regulation of amino acid transport; is a regulation of L-leucine import across plasma membrane
Regulates: negatively regulates L-leucine import across plasma membrane
Aspect: biological process
Evidence codes: IDA direct assay

Genes annotated directly (2):
- SLC43A1 (solute carrier family 43 member 1): acts upstream of or within, IDA PMID:26305885
- SLC43A2 (solute carrier family 43 member 2): acts upstream of or within, IDA PMID:26305885
